Organism: Homo sapiens
Source: DSigDB
Evidence: text mining of abstracts

Genes named with it (25):
- AK5 (adenylate kinase 5): PMID 20305060, 21724960, 24554640, 20817838, 24771126
- ATP8A2 (ATPase phospholipid transporting 8A2): PMID 22253808, 20159658, 22544250, 23719730, 24318167, 21972069
- AZIN1 (antizyme inhibitor 1): PMID 23022686, 21330789, 20082138, 23572531, 20406298, 21282323
- BBS9 (Bardet-Biedl syndrome 9): PMID 22509618, 22634698, 24554640, 23710059, 20112049, 23159755
- CFB (complement factor B): PMID 20506713, 24200579, 24767496, 24782882, 23796724, 24874373
- CSN2 (casein beta): PMID 19960213, 20172204, 19997757, 19997757, 23291884
- EIF5 (eukaryotic translation initiation factor 5): PMID 22212642, 24308916, 24659098, 21801756, 21801756, 21861168
- FBN1 (fibrillin 1): PMID 20661733, 22328207, 22363663, 20459380, 20459380, 21835877
- IL6 (interleukin 6): PMID 23327914, 20480833, 20480833, 24595185, 24009852
- INS (insulin): PMID 21090117, 22197770, 20013009, 22180015, 20506178
- MAOB (monoamine oxidase B): PMID 24209360, 23662480, 24001036, 23789395, 22980868
- MBTPS2 (membrane bound transcription factor peptidase, site 2): PMID 20692222, 23345430, 20212040, 20012117, 22579641, 21814792
- MPO (myeloperoxidase): PMID 24381441, 22867007, 23796724, 23961102, 24082492, 20091155
- PCNA (proliferating cell nuclear antigen): PMID 19956991, 21459976, 21459976, 20931084, 21636549, 23669448
- PHETA1 (PH domain containing endocytic trafficking adaptor 1): PMID 24492485, 21755999, 23357586, 22071144, 23035885, 23588207
- PRDX2 (peroxiredoxin 2): PMID 24492485, 23982201, 20661547, 25057263, 24682617, 23740398
- REXO1L1P (REXO1 like 1, pseudogene): PMID 20112049, 20200489, 24082492, 22153249, 20681975, 20512387
- RSS: PMID 21318872, 20381365, 21330782, 21898642, 23056524, 24395705
- SHBG (sex hormone binding globulin): PMID 21644017, 22540261, 20668027, 23108222, 21324548, 24681752
- SLC22A2 (solute carrier family 22 member 2): PMID 25019617, 23458604, 23851697, 21128598, 23812163
- SLC25A20 (solute carrier family 25 member 20): PMID 22420899, 22387109, 22387109, 23031843, 22024160, 22024160
- SLC25A21 (solute carrier family 25 member 21): PMID 22970930, 20406298, 22976977, 20581187, 20629736, 24013280
- SLC7A1 (solute carrier family 7 member 1): PMID 23036870, 20217418, 24681752, 20577801, 22867007, 23836605
- SMOX (spermine oxidase): PMID 21081665, 24105034, 24105034, 20472577, 20684609, 23915037
- SRM (spermidine synthase): PMID 20156691, 20840600, 24492485, 21536795, 22025614, 20381365

Compound: putrescine
